Organism: Homo sapiens
Source: GenCC gene-disease validity submissions

Genes (1):
- ATN1 (atrophin 1): strong (autosomal dominant, Labcorp Genetics (formerly Invitae)) PMID:7824105 PMID:8136840; supportive (autosomal dominant, Orphanet); definitive (autosomal dominant, ClinGen) PMID:7951323 PMID:8136840

Disease: dentatorubral-pallidoluysian atrophy
Identifier: MONDO:0007435
